Cell type: Myofibroblasts, Gastrocnemius muscle
Species: Mus musculus
Database: singleCellBase
Papers: Neutrophils promote tumor resistance to radiation therapy
Tissue: Gastrocnemius muscle

Markers, PMID 31462499 (2):
Higd1b, Rgs5
